Disease: galactose epimerase deficiency
Species: Homo sapiens
Database: Alliance of Genome Resources disease annotations
Description: A galactosemia that has material basis in homozygous or compound heterozygous mutation in the GALE gene on chromosome 1p36.11.
Identifier: DOID:0111458
Synonyms: epimerase deficiency galactosemia; epimerase deficiency galactosemias; GALAC3; galactose epimerase deficiencies; Galactosemia 3; Galactosemia III
Parent terms: is a autosomal recessive disease; is a galactosemia
Evidence codes: IAGP association of genotype and phenotype

Associated genes (1):
- GALE (UDP-galactose-4-epimerase): implicated, IAGP
